# negative regulation of canonical Wnt signaling pathway (GO:0090090)

Organism: Mus musculus
Source: miEAA, GO Annotations indirect mature

microRNAs (218):
mmu-miR-17-5p, mmu-miR-128-3p, mmu-miR-15a-5p, mmu-miR-590-3p, mmu-miR-692, mmu-miR-5101, mmu-miR-1a-3p, mmu-miR-129-1-3p, mmu-miR-200b-3p, mmu-miR-466f, mmu-miR-3473a, mmu-miR-132-3p, mmu-miR-201-5p, mmu-miR-129-5p, mmu-miR-34a-5p, mmu-miR-34b-5p, mmu-let-7a-5p, mmu-miR-9-5p, mmu-miR-29b-3p, mmu-miR-466p-5p, mmu-miR-340-5p, mmu-miR-140-5p, mmu-miR-125b-1-3p, mmu-miR-351-5p, mmu-miR-1941-3p,
mmu-miR-27a-3p, mmu-miR-682, mmu-miR-30d-5p, mmu-miR-297a-5p, mmu-miR-339-5p, mmu-miR-466o-3p, mmu-miR-3471, mmu-miR-202-3p, mmu-miR-3074-1-3p, mmu-miR-343, mmu-let-7b-5p, mmu-miR-3071-5p, mmu-miR-291a-5p, mmu-miR-3089-5p, mmu-miR-200c-3p, mmu-miR-210-3p, mmu-miR-712-5p, mmu-miR-182-5p, mmu-miR-374b-5p, mmu-miR-146a-3p, mmu-miR-760-5p, mmu-miR-329-3p, mmu-miR-22-3p, mmu-miR-1194, mmu-miR-200a-3p,
mmu-miR-29b-1-5p, mmu-miR-369-3p, mmu-miR-34a-3p, mmu-miR-20a-5p, mmu-miR-1897-5p, mmu-miR-669a-3-3p, mmu-miR-3572-3p, mmu-miR-21a-5p, mmu-let-7g-5p, mmu-miR-181c-3p, mmu-miR-876-5p, mmu-miR-154-5p, mmu-miR-466m-3p, mmu-miR-124-3p, mmu-miR-297b-5p, mmu-miR-377-3p, mmu-miR-466l-5p, mmu-miR-224-5p, mmu-miR-380-3p, mmu-miR-882, mmu-miR-669f-3p, mmu-miR-5113, mmu-miR-129-2-3p, mmu-miR-3473c, mmu-miR-486a-5p,
mmu-miR-183-5p, mmu-miR-19b-3p, mmu-miR-24-3p, mmu-miR-126a-5p, mmu-miR-690, mmu-miR-1187, mmu-miR-3076-5p, mmu-miR-410-3p, mmu-miR-680, mmu-miR-3106-5p, mmu-miR-467f, mmu-miR-466a-5p, mmu-miR-3064-5p, mmu-miR-713, mmu-miR-466l-3p, mmu-miR-7b-5p, mmu-miR-3073a-5p, mmu-miR-376c-3p, mmu-miR-541-5p, mmu-miR-763, mmu-miR-185-5p, mmu-miR-669m-5p, mmu-miR-1912-3p, mmu-miR-30e-5p, mmu-miR-1948-3p,
mmu-miR-106a-5p, mmu-miR-1894-5p, mmu-miR-5135, mmu-miR-669c-3p, mmu-miR-706, mmu-miR-434-3p, mmu-miR-875-5p, mmu-miR-143-5p, mmu-miR-1949, mmu-miR-344e-3p, mmu-miR-26a-5p, mmu-miR-301b-3p, mmu-miR-203-3p, mmu-miR-125b-2-3p, mmu-miR-703, mmu-miR-1896, mmu-miR-139-5p, mmu-let-7e-5p, mmu-let-7c-5p, mmu-miR-134-5p, mmu-miR-741-3p, mmu-miR-146a-5p, mmu-miR-466d-5p, mmu-miR-3085-3p, mmu-miR-669n,
mmu-miR-466j, mmu-miR-1188-5p, mmu-miR-758-3p, mmu-miR-98-5p, mmu-miR-124-5p, mmu-miR-490-3p, mmu-miR-687, mmu-miR-493-3p, mmu-miR-1199-5p, mmu-miR-106b-5p, mmu-miR-324-3p, mmu-miR-466e-5p, mmu-miR-3059-5p, mmu-miR-331-3p, mmu-miR-1264-3p, mmu-miR-344d-3p, mmu-miR-291b-5p, mmu-miR-136-5p, mmu-miR-344-3p, mmu-let-7f-5p, mmu-miR-10a-5p, mmu-miR-466d-3p, mmu-miR-3470a, mmu-miR-138-5p, mmu-miR-1961,
mmu-miR-142a-5p, mmu-miR-3072-3p, mmu-miR-742-3p, mmu-miR-384-3p, mmu-miR-3963, mmu-miR-1903, mmu-miR-146b-5p, mmu-miR-16-5p, mmu-miR-466f-3p, mmu-miR-149-5p, mmu-miR-495-3p, mmu-miR-362-5p, mmu-miR-804, mmu-miR-135a-5p, mmu-miR-194-5p, mmu-miR-466m-5p, mmu-miR-3102-3p, mmu-miR-669b-5p, mmu-miR-7578, mmu-miR-30a-5p, mmu-miR-27a-5p, mmu-miR-1192, mmu-miR-212-3p, mmu-miR-466i-5p, mmu-let-7i-5p,
mmu-let-7d-5p, mmu-miR-3065-5p, mmu-miR-155-5p, mmu-miR-466n-5p, mmu-miR-297b-3p, mmu-miR-466h-5p, mmu-miR-466e-3p, mmu-miR-362-3p, mmu-miR-3090-3p, mmu-miR-466q, mmu-miR-5110, mmu-miR-34c-5p, mmu-miR-669o-3p, mmu-miR-223-3p, mmu-miR-302a-3p, mmu-miR-425-5p, mmu-miR-3082-5p, mmu-miR-145a-5p, mmu-miR-203-5p, mmu-miR-181a-5p, mmu-miR-215-5p, mmu-miR-298-5p, mmu-miR-466a-3p, mmu-miR-3068-5p, mmu-miR-1198-5p,
mmu-miR-202-5p, mmu-miR-384-5p, mmu-miR-30c-5p, mmu-miR-1195, mmu-miR-141-3p, mmu-miR-669a-3p, mmu-miR-205-5p, mmu-miR-665-3p, mmu-miR-10b-5p, mmu-miR-30b-5p, mmu-miR-335-3p, mmu-miR-709, mmu-miR-467g, mmu-miR-546, mmu-miR-694, mmu-miR-511-3p, mmu-miR-466k, mmu-miR-3961
